# normal alpha,alpha-trehalase activity increase during cellular response to oxidative stress

Organism: Schizosaccharomyces pombe
Source: PomBase single-locus phenotype annotations

A molecular function phenotype in which the observed rate of alpha,alpha-trehalase activity increases normally (i.e. as in wild type) as a result of oxidative stress.

Genes whose perturbation gives this phenotype (1):
- atf1 (Atf-CREB family transcription factor Atf1): atf1delta (deletion, Enzyme assay data) PMID:9974219

Identifier: FYPO:0001483
Synonyms: normal alpha,alpha-trehalase activity increase during oxidative stress response; normal increase in trehalase activity in response to oxidative stress; normal neutral trehalase activity increase during cellular response to oxidative stress
Parent terms: is a normal alpha,alpha-trehalase activity; is a normal cellular response to oxidative stress
